# fumarate hydratase activity

Organism: Caenorhabditis elegans
Source: Gene Ontology annotations
Aspect: molecular function
Evidence codes: IBA biological aspect of ancestor; IEA electronic annotation; ISS sequence or structural similarity

Catalysis of the reaction: (S)-malate = fumarate + H2O.

Genes annotated directly (1):
- fum-1 (putative fumarate hydratase, mitochondrial): enables, IEA; ISS; IBA

Identifier: GO:0004333
Parent terms: is a hydro-lyase activity
